Organism: Homo sapiens
Source: DisGeNET, curated associations
Class: Disease or Syndrome

Associated genes (14):
- DYNC1H1 (dynein cytoplasmic 1 heavy chain 1): score 0.43; CTD; 1 papers
- WDR62 (WD repeat domain 62): score 0.41; CTD; 1 papers
- MTOR (mechanistic target of rapamycin kinase): score 0.40; CTD; 1 papers
- TUBB2B (tubulin beta 2B class IIb): score 0.33; CTD; 1 papers
- PIK3CA (phosphatidylinositol-4,5-bisphosphate 3-kinase catalytic subunit alpha): score 0.32; CTD; 1 papers
- TUBG1 (tubulin gamma 1): score 0.32; CTD; 1 papers
- AKT3 (AKT serine/threonine kinase 3): score 0.32; CTD; 1 papers
- KIF2A (kinesin family member 2A): score 0.31; CTD; 1 papers
- HRAS (HRas proto-oncogene, GTPase): score 0.30; CTD; 1 papers
- NDST1 (N-deacetylase and N-sulfotransferase 1): score 0.30; CTD; 1 papers
- KIF5C (kinesin family member 5C): score 0.30; CTD; 1 papers
- SLC1A1 (solute carrier family 1 member 1): score 0.30; CTD; 1 papers
- TBCD (tubulin folding cofactor D): score 0.30; CTD; 1 papers
- KIFBP (kinesin family binding protein): score 0.30; CTD; 1 papers

Disease: Malformations of Cortical Development
UMLS: C1955869
